Organism: Homo sapiens
Source: Gene Ontology annotations
Aspect: biological process
Evidence codes: IBA biological aspect of ancestor; IMP mutant phenotype

Genes annotated directly (3):
- NEB (nebulin): involved in, IBA
- NEBL (nebulette): involved in, IMP PMID:11822876; IMP PMID:18823973; IBA
- NRAP (nebulin related anchoring protein): involved in, IBA

GO term: cardiac muscle thin filament assembly
The aggregation, arrangement and bonding together of proteins to form the actin-based thin filaments of myofibrils in cardiac muscle.
Identifier: GO:0071691
Parent terms: is a actin filament organization; part of cardiac myofibril assembly
